# solute:cation symporter activity

Organism: Homo sapiens
Source: Harmonizome dataset GO Molecular Function Annotations 2015
Set type: molecular function

Catalysis of the transfer of a solute or solutes from one side of a membrane to the other according to the reaction: solute(out) + cation(out) = solute(in) + cation(in). (Gene Ontology, GO_0015294)

Genes (87):
SLC1A2, SLC17A7, SLC6A9, SLC6A11, SLC13A1, SLC13A3, SLC17A3, SLC15A2, SLC11A2, SLC1A6, SLC4A7, SLC36A1, SLC12A6, SLC10A2, SLC28A2, SLC23A2, SLC6A3, SLC5A1, SLC6A4, SLC28A3, SLC35A5, SLC2A9, SLC12A4, SLC10A4, SLC6A15,
SLC28A1, SLC6A8, SLC5A6, SLC13A2, SLC12A3, SLC36A3, SLC33A1, SLC20A2, SLC2A10, SLC4A8, SLC6A20, SLC15A1, SLC6A2, SLC1A3, SLC6A1, SLC6A16, SLC13A4, SLC12A9, SLC6A17, SLC6A13, SLC4A10, SLC6A7, SLC35A4, SLC34A2, SLC17A2,
SLC35A3, SLC10A1, SLC12A1, SLC10A5, SLC12A5, SLC35A2, SLC10A3, SLC6A6, SLC6A19, SLC5A7, SLC13A5, SLC6A14, SLC6A5, SLC17A5, SLC12A7, SLC1A7, SLC1A5, SLC17A4, SLC6A18, SLC5A5, SLC34A3, SLC4A4, SLC35A1, SLC12A2, SLC38A1,
SLC1A4, SLC36A2, SLC4A5, SLC6A12, SLC20A1, SLC5A2, SLC10A6, SLC33A2, SLC23A1, SLC32A1, SLC1A1, SLC4A9

Link: http://amigo.geneontology.org/amigo/term/GO:0015294
